Zearalanol
Homo sapiens, DSigDB

Evidence: PubChem bioassay activity

Targets (14):
- NR3C1 (nuclear receptor subfamily 3 group C member 1): Potency 21.3138 uM; Potency 39.1857 uM
- AR (androgen receptor): Ratio Potency (uM) 11.044 uM; Ratio Potency (uM) 16.2927 uM; AR Potency (uM) 19.5704 uM; Potency 30.8561 uM
- DRD2 (dopamine receptor D2)
- NOD1 (nucleotide binding oligomerization domain containing 1)
- GSK3A (glycogen synthase kinase 3 alpha): AC50_uM 87.54 uM
- NR1H4 (nuclear receptor subfamily 1 group H member 4)
- CYP19A1 (cytochrome P450 family 19 subfamily A member 1): Potency 61.566 uM
- HSP90AA1 (heat shock protein 90 alpha family class A member 1): IC50 2.6462 uM; IC50 27.9271 uM
- CYP3A4 (cytochrome P450 family 3 subfamily A member 4): Potency 3.9811 uM
- TDP1 (tyrosyl-DNA phosphodiesterase 1): Potency 14.581 uM; Potency 18.3564 uM
- ESR1 (estrogen receptor 1): Potency 0.1413 uM; Potency 0.175 uM; Ratio Potency (uM) 0.407237 uM; Ratio Potency (uM) 0.727057 uM
- CYP2C19 (cytochrome P450 family 2 subfamily C member 19)
- ATAD5 (ATPase family AAA domain containing 5): Potency 7.3078 uM
- HSPB1 (heat shock protein family B (small) member 1): Ratio Potency (uM) 46.5723 uM
